Cell type: Rostral thalamus/prethalamus, Brain
Species: Mus musculus
Database: singleCellBase
Papers: Defining developmental diversification of diencephalon neurons through single cell gene expression profiling
Tissue: Brain

Markers, PMID 30872278 (37):
2510009E07Rik Acot1 Arl4a Arx Ascl1 Cdk5r1 Ckb Dlk1 Dll3 Dlx2 Ed Emx2 Fam181b Fst Gpm6a Gpm6b Gsx1 Gsx2 Helt Itm2a Kiz Lhfp Nkx2-2 Nkx2-9 Nnat
Ntn1 Olig1 Olig2 Pdlim3 Peg10 Ptch1 Serpine2 Shh Slc25a5 Sox21 Tubb2a Tubb2b
